GO term: positive regulation of cell-cell adhesion mediated by integrin
Species: Sus scrofa
Database: Gene Ontology annotations
Description: Any process that activates or increases the frequency, rate, or extent of cell-cell adhesion mediated by integrin.
Identifier: GO:0033634
Synonyms: positive regulation of cell-cell adhesion mediated by integrin complex
Parent terms: is a positive regulation of cell-cell adhesion; is a positive regulation of cell adhesion mediated by integrin; is a regulation of cell-cell adhesion mediated by integrin
Regulates: positively regulates cell-cell adhesion mediated by integrin
Aspect: biological process
Evidence codes: IBA biological aspect of ancestor; IEA electronic annotation

Genes annotated directly (4):
- SKAP1 (src kinase associated phosphoprotein 1): involved in, IBA; IEA
- CD3E (CD3 epsilon subunit of T-cell receptor complex): involved in, IEA
- PIEZO1 (piezo type mechanosensitive ion channel component 1): involved in, IEA
- PODXL (podocalyxin like): involved in, IBA
